Organism: Mus musculus
Source: UniBind robust binding sites (part 2 of 3)
Method: ChIP-seq peaks with a well-placed motif match, within 1000 bases of a transcription start site; from most of the collection's experiments

Genes with a site, most supported first, continued:
Med13l, Slc8b1, Drc10, Tpcn1, Ddx54, Rita1, Rasal1, Gm15749, Ptpn11, Rpl6, Gm26205, Hectd4, Trafd1, Gm42020, Tmem116, Atxn2, Ppp1cc, Vps29, Rad9b, Fam216a, Gpn3, Atp2a2, Ift81, P2rx4, Anapc5,
Kdm2b, ENSMUSG00000106555, Tmem120b, Rhof, Gm38102, Setd1b, Bcl7a, ENSMUSG00000087336, Mlxip, Gm15747, Diablo, Gm42651, Vps37b, ENSMUSG00000106261, Pitpnm2, Mphosph9, Mtrfr, Cdk2ap1, Sbno1, ENSMUSG00000099144, Kmt5a, Rilpl1, Gm43034, Atp6v0a2, Ccdc92,
Zfp664, Ncor2, Bri3bp, Slc15a4, Gm43474, Ran, Mmp17, Vkorc1l1, Tpst1, Tmem248, Gm6598, Castor2, Gm15627, Gtf2ird1, Gm42882, Clip2, Gm42884, Rfc2, Mettl27, 9030607J07Rik, Abhd11, Gm43372, Abhd11os, Stx1a, Bud23,
Dnajc30, Vps37d, Tbl2, Bcl7b, Baz1b, Rhbdd2, Ywhag, Ssc4d, Rasa4, Orai2, Prkrip1, Cux1, Fis1, Vgf, Ap1s1, Slc12a9, ENSMUSG00000106237, Gnb2, Epo, Tfr2, ENSMUSG00000029720, Fbxo24, Lrch4, Nyap1, Zcwpw1,
Zscan21, Zfp113, Cops6, Dnaaf5, ENSMUSG00000086873, Snx8, Chst12, Ttyh3, Brat1, Gna12, Foxk1, Ap5z1, Wipi2, Rnf216, Zfp316, BC030343, Rac1, Fam220a, Smim10l3, Usp42, Bhlha15, Bri3, Gm15708, Smurf1, Zkscan5,
Usp12, ENSMUSG00000104845, Pan3, Pomp, Slc7a1, Ubl3, Hmgb1, Uspl1, Mm2pr, N4bp2l1, Mios, Rpa3, Umad1, Gm45062, Glcci1, Tmem168, Samtor, St7, Ing3, Wasl, Zfp800, Arf5, Impdh1, Irf5, Tnpo3,
Tspan33, Ahcyl2, Smkr-ps, Nrf1, Klhdc10, Cep41, Lncpint, 2210408F21Rik, Mkln1, Mkln1os, Cnot4, Stmp1, Trim24, D630045J12Rik, Fmc1, Luc7l2, Tbxas1, Hipk2, Slc37a3, Mkrn1, Gm10244, Braf, Mrps33, Agk, Casp2,
Zyx, Gm44284, Cul1, ENSMUSG00000052241, Zfp786, Zfp398, Zfp282, Zfp467, Gimap9, Tmem176a, Tmem176b, Pals2, Osbpl3, Spmip4, Snx10, Skap2, Gm44077, Mturn, Gm28402, Avl9, Abcg2, Herc3, Krcc1, Mir8112, Rmnd5a,
Rnf103, Chmp3, ENSMUSG00000107406, Kdm3a, St3gal5, Capg, Retsat, Elmod3, Tgoln1, Tmsb10, Pcgf1, Wbp1, Bola3, Exoc6b, Smyd5, Pcbp1, 1600020E01Rik, Gmcl1, Gm44036, Anxa4, Rab43, Isy1, Hmces, Gm26636, ENSMUSG00000108010,
Abtb1, Gm15612, Txnrd3, Slc41a3, Iqsec1, Nup210, Hdac11, ENSMUSG00000108574, Suclg2, Uba3, Mitf, Shq1, Crbn, Setmar, Itpr1, Bhlhe40, 0610040F04Rik, Arl8b, Setd5, Gt(ROSA)26Sor, Mtmr14, Brpf1, Gm43935, Tada3, Arpc4,
Irak2, Sec13, Vgll4, Mkrn2, Cand2, Hnrnpf, ENSMUSG00000042087, Slc2a3, Gm5112, Foxj2, Gm26826, Necap1, Pex5, Clstn3, Lpcat3, Phb2, Emg1, Ptpn6, Atn1, Gm45234, Spsb2, Gpr162, Lag3, Ptms, Mlf2,
Cops7a, Zfp384, Lpar5, Chd4, Mir7045, Gapdh, Ccnd2, Parp11, Tulp3, Gm26770, Foxm1, Rhno1, Fkbp4, Gm10069, 2310001H17Rik, Gm47861, Ybx3, Dusp16, Crebl2, Cdkn1b, Lockd, C2cd5, Kras, Gm15706, Caprin2,
Tsen34, Mboat7, Leng9, Hspbp1, Zfp579, Zfp524, Fiz1, Gm44973, Zfp865, Zfp784, Zfp580, U2af2, Gm45133, Epn1, Zfp787, Gm45841, Gm36371, Zfp444, Zfp667, Clcn4, Mir5620, Zfp446, Trim28, Lig1, Zswim9,
Ehd2, Bicra, Napa, Meis3, Dhx34, Zc3h4, Arhgap35, Dact3, 9330104G04Rik, Ptgir, Ppp5c, Six5, Opa3, Rtn2, Fosb, Mark4, Ppp1r37, Gemin7, Relb, Nectin2, Bcam, Gm26600, Gm16174, Zfp428, Phldb3,
Arhgef1, Zfp574, Pou2f2, Zfp526, Dedd2, Erf, Cic, Dmac2, Tgfb1, Hnrnpul1, Egln2, Rab4b, Itpkc, Coq8b, Numbl, ENSMUSG00000084974, Ltbp4, Gm20479, Sptbn4, Sertad3, Sertad1, Pld3, 2310022A10Rik, Akt2, Zfp607a,
Zfp850, Rps16, ENSMUSG00000077711, Zfp36, Gm44710, Gmfg, Samd4b, Hnrnpl, Rasgrp4, Fam98c, ENSMUSG00000099098, Psmd8, Catsperg1, Spint2, Dpf1, Zfp382, Capns1, Alkbh6, Tyrobp, Arhgap33, Lin37, Kmt2b, Mir3569, Usf2, Fxyd5,
Gramd1a, Gpi1, Gm12758, ENSMUSG00000086526, Garre1, Cebpg, ENSMUSG00000108333, Rhpn2, Nudt19, ENSMUSG00000097509, Uri1, Ccne1, Zfp788, Etfb, Etfbl, Vrk3, Zfp473, Atf5, ENSMUSG00000074141, Nup62, Akt1s1, Tbc1d17, Mir707, ENSMUSG00000109111, Scaf1,
Ppfia3, Mtag2, Gys1, Ruvbl2, ENSMUSG00000076036, Ftl1, ENSMUSG00000110350, Plekha4, Bcat2, Dbp, Sphk2, Rpl18, Cyth2, Gm45444, Kdelr1, Emp3, Gtf2h1, Hps5, Ldha, Tsg101, Uevld, Spty2d1, Gm32031, Zdhhc13, Mphosph10,
Mcee, Tars3, Tm2d3, Asb7, Lins1, Chaserr, Det1, ENSMUSG00000108791, Kif7, Zfp710, Sema4b, Cib1, Gdpgp1, Ngrn, Iqgap1, ENSMUSG00000109383, Tlnrd1, Mesd, Gm49493, Abhd17c, ENSMUSG00000097016, Zfand6, 2610206C17Rik, Ctsc, Fzd4,
Eed, E230029C05Rik, Picalm, 2310010J17Rik, Ddias, Prcp, Usp35, Kctd21, Rsf1, Aamdc, Aqp11, Myo7a, Capn5, Tsku, Gdpd5, Arrb1, Rnf169, Pgm2l1, Gm34821, Ucp2, Rab6a, Mrpl48, Fam168a, Fchsd2, Atg16l2,
Stard10, Arap1, ENSMUSG00000110195, Inppl1, Xntrpc, Rnf121, Xndc1, Pgap2, Nup98, Rhog, Trim12c, Fhip1b, Gm45885, Trim3, Arfip2, ENSMUSG00000089847, Gm45799, Rrp8, Ilk, Mrpl17, Zfp143, ENSMUSG00000073867, Wee1, Swap70, Ctr9,
Usp47, Plekha7, Pik3c2a, ENSMUSG00000108461, Smg1, 4930583K01Rik, Gm23229, Coq7, Vps35l, ENSMUSG00000108979, Rexo5, Eri2, Lyrm1, Dcun1d3, Mettl9, ENSMUSG00000053358, ENSMUSG00000053081, Usp31, Rbbp6, ENSMUSG00000108452, Sbk1, Atxn2l, Nupr1, Coro1a, Mapk3,
Ypel3, ENSMUSG00000055323, Aldoa, Fimp1, Mvp, Maz, Mylpf, Tbc1d10b, ENSMUSG00000000486, Zfp553, Zfp771, Itgal, Zfp768, Prr14, Srcap, 1700008J07Rik, Bcl7c, Mir762, Fbxl19, Setd1a, Stx4a, Zfp668, Kat8, Tial1, Inpp5f,
Mcmbp, Acadsb, Ikzf5, Chst15, Oat, Fam53b, Dhx32, Fank1, Bnip3, Inpp5a, Pgghg, Hras, Lrrc56, Rassf7, Tmem80, Deaf1, Gatd1, Cd151, Gm10575, Ap2a2, Mob2, Dusp8, ENSMUSG00000109958, Tnni2, Mrpl23,
Tspan32, Cd81, R74862, Cars1, ENSMUSG00000086828, Nadsyn1, Dhcr7, Ppfia1, LTO1, Bc1, Mcoln1, Stxbp2, Trappc5, Gm45231, Snapc2, Cers4, Gm7461, Gm6410, Irs2, Ing1, Ankrd10, Mir7238, Arhgef7, Mcf2l, Rasa3,
Upf3a, Fbxo25, 6820431F20Rik, Atp7b, Alg11, Nek3, Slc25a15, 1810012K16Rik, Kat6a, Gpat4, ENSMUSG00000103925, Adam9, Tm2d2, Plekha2, ENSMUSG00000110148, Tacc1, Letm2, ENSMUSG00000043794, Nsd3, Lsm1, Bag4, Hgsnat, Rnf170, Hook3, Gm45692,
Zfp703, Erlin2, Plpbp, ENSMUSG00000091154, Eif4ebp1, Wrn, Purg, Ppp2cb, Gtf2e2, ENSMUSG00000049476, Zdhhc2, Vps37a, Cnot7, Snx25, Gm15634, Irf2, Gm16675, Cdkn2aip, E030037K01Rik, Dctd, Sap30, Galnt7, ENSMUSG00000110289, Sh3rf1, Klhl2,
Tma16, Ndufa13, Yjefn3, Gatad2a, Slc25a42, Homer3, Crtc1, Klhl26, Rex1bd, Uba52, Kxd1, Ell, Isyna1, Ssbp4, Pgpep1, ENSMUSG00000080058, Mast3, Mir7240, Map1s, Nr2f6, Dda1, Ano8, Gtpbp3, Mvb12a, Tmem221,
Unc13a, Jak3, Fcho1, Eps15l1, Gm45779, Med26, Tmem38a, Smim7, Arhgap10, ENSMUSG00000097882, Slc10a7, Rbmxl1, Mmaa, ENSMUSG00000097174, Otud4, Smarca5, Inpp4b, Noazfp, Gipc1, Pkn1, Adgrl1, Asf1b, Gm10644, Samd1, Mir8111,
Il27ra, Rfx1, C330011M18Rik, Dcaf15, Gm26887, Gm37352, Nacc1, Trmt1, Lyl1, Gadd45gip1, Calr, ENSMUSG00000087685, Junb, Hook2, 4921524J17Rik, 1700051O22Rik, Gpt2, Dnaja2, Lonp2, Cnep1r1, Cyld, Gm45640, Gm6658, Aktip, Rpgrip1l,
Fto, ENSMUSG00000110524, Herpud1, Gm15890, Ccdc102a, Usb1, Zfp319, Cfap20, Csnk2a2, Pdp2, Rrad, Gm33023, Cbfb, B3gnt9, Fhod1, Hsd11b2, Ctcf, Agrp, Gm5914, Enkd1, 4933405L10Rik, Thap11, Edc4, Pskh1, Slc12a4,
Slc7a6, Chtf8, Sntb2, Terf2, Mir7075, Nfat5, Zfhx3, Txnl4b, Dhx38, Zfp821, Atxn1l, Ap1g1, Phlpp2, Gm17344, Mtss2, St3gal2, Wdr59, Znrf1, Cfdp1, Gabarapl2, Atmin, 1700030J22Rik, Gcsh, Cmip, Plcg2,
Dnaaf1, Hsdl1, Cotl1, Klhl36, Cox4i1, Emc8, Gm27021, Map1lc3b, ENSMUSG00000097812, Zfpm1, Rnf166, Ctu2, Acsf3, Gm39271, Gm45894, Ankrd11, 2810013P06Rik, Vps9d1, Zfp276, Spire2, Tcf25, Ccsap, Nup133, Gm45890, Taf5l,
Arv1, Ttc13, Ntpcr, Pcnx2, Irf2bp2, Birc3, Ccdc82, Maml2, Sesn3, S1pr2, Icam1, Pde4a, ENSMUSG00000097439, Keap1, Carm1, Smarca4, Rab3d, Rp9, Herpud2, Gm29642, Acad8, Thyn1, Zbtb44, ENSMUSG00000111673, Aplp2,
Prdm10, 4930517E14Rik, Gm38346, St3gal4, 4930581F22Rik, Rpusd4, Sir2l1, Msantd2, Siae, Spa17, Hspa8, Ubash3b, Tlcd5, Nectin1, Usp2, Rnf26, Gm26737, Gm49380, Cbl, Nlrx1, C2cd2l, Hmbs, Vps11, Rps25, Trappc4,
Cenatac, ENSMUSG00000060380, Gm47204, Ift46, Tmem25, Gm48702, Kmt2a, ENSMUSG00000110773, Ube4a, Pcsk7, Rnf214, Sik3, Bud13, Usp28, Pts, Gm47077, Dlat, Fdxacb1, Cfap68, Rdx, Zc3h12c, Cul5, Gm16124, Rab39a, Idh3a,
Skic8, Ube2q2, Scaper, Gm7435, Rcn2, Hmg20a, Ptpn9, Sin3a, Ulk3, Edc3, Clk3, Arid3b, Nptn, Pkm, Myo9a, Senp8, Glce, Mir5133, Cln6, Pias1, Smad3, Map2k1, Ints14, Plekho2, Oaz2,
Csnk1g1, Trip4, Usp3, Aph1c, Gm17098, Rab8b, Rps27l, Vps13c, Sltm, Mindy2, Gm10642, Adam10, Gm47268, Tcf12, Zfp280d, Gm27253, Nedd4, Arpp19, Myo5a, Gnb5, ENSMUSG00000111348, Mapk6, 4933433G15Rik, Leo1, Lrrc1,
ENSMUSG00000099094, Elovl5, Eef1a1, Cox7a2, Cdc50a, 4930429F24Rik, Senp6, Myo6, Phip, Ttk, Ibtk, ENSMUSG00000103715, Dop1a, Rwdd2a, Pgm3, Syncrip, Tmed3, Morf4l1, Xrn1, ENSMUSG00000097777, Tfdp2, Atp1b3, Rasa2, Pxylp1, Nck1,
Stag1, Msl2, Ryk, Cdv3, Dnajc13, Gm37563, Atp2c1, Wdr82, Acy1, Abhd14b, Abhd14a, Pcbp4, Gm28959, Parp3, Rrp9, Tex264, Dcaf1, Rbm15b, Hemk1, 6430571L13Rik, Rassf1, Hyal3, Ifrd2, Gm16343, ENSMUSG00000102324,
Mon1a, Inka1, Rhoa, Tcta, Usp4, Klhdc8b, Ccdc71, Usp19, Wdr6, Slc25a20, Ip6k2, Nckipsd, Slc26a6, Shisa5, Trex1, Map4, Smarcc1, Ptpn23, Setd2, Mir8107, Ccdc12, Gm42470, Ccrl2, Lrrfip2, Clasp2,
Ubp1, Crtap, Cmtm8, Stt3b, Oxsr1, Acvr2b, Csrnp1, ENSMUSG00000111639, Ctnnb1, Trak1, Ss18l2, Ano10, Tcaim, Tmem42, Gm9856, Gm49323, Tmem158, Limd1, Lztfl1, Syp, Plp2, Wdr45, Gm45208, Tfe3, Pqbp1,
Timm17b, Dynlt3, Mid1ip1, Bcor, Med14, Gm14634, 5730405O15Rik, Usp9x, Cask, Kdm6a, Rp2, Jade3, Ndufb11, Rbm10, Syn1, Uxt, A230072C01Rik, Dock11, Pgrmc1, Slc25a5, Steep1, Ube2a, Septin6, Ndufa1, Rnf113a1,
Cul4b, Xiap, Stag2, Gm37564, Ocrl, Zdhhc9, Bcorl1, Elf4, Aifm1, Mbnl3, ENSMUSG00000087365, Pabir2, Mospd1, Ints6l, Tmem185a, Mtmr1, Cd99l2, Haus7, Bcap31, Abcd1, Arhgap4, Hcfc1, Mecp2, Flna, Tafazzin,
Dnase1l1, Gdi1, Plxna3, Lage3, Dkc1, F8, Fundc2, Tab3, Gk, Zfx, Eif2s3x, Klhl15, Arhgef9, Msn, Dlg3, Foxo4, Med12, Zmym3, Nono, Ercc6l, Atp7a, Chmp1b2, Tent5d, Brwd3, 2810403D21Rik,
Tceal9, Morf4l2, Tsc22d3, Acsl4, Tmem164, Vcf2, Fam120c, Kdm5c, Sat1, Rps6ka3, Eif1ax, Bclaf3, Cdkl5, Rbbp7, Ctps2, Zrsr2, Msl3, Lypla1, Gm37988, ENSMUSG00000102706, Sgk3, Snhg6, Cspp1, Slco5a1, Tram1,
Lactb2, Rdh10, Rpl7, Eloc, D030040B21Rik, Tmem70, Paqr8, 6720483E21Rik, Tram2, Gm28287, Ogfrl1, Prim2, 1700001G17Rik, Rab23, Arhgef4, Smim39, Hs6st1, Neurl3, Cnnm3, ENSMUSG00000077939, Actr1b, Inpp4a, ENSMUSG00000102231, Tsga10, Gm26805,
Lipt1, Eif5b, Txndc9, Tbc1d8, Cnot11, Map4k4, Il1r1, Mrps9, ENSMUSG00000041878, Uxs1, Bivm, Ercc5, Slc40a1, Nabp1, Stat4, Stat1, Mfsd6, Akap19, Asnsd1, Gm28551, Asdurf, Pgap1, Coq10b, ENSMUSG00000103030, Plcl1,
Satb2, ENSMUSG00000087022, Kctd18, Tmem237, ENSMUSG00000097573, Ica1l, ENSMUSG00000103822, Raph1, Nrp2, Ino80d, Ino80dos, ENSMUSG00000086836, Gm28981, Ccnyl1, 2810408I11Rik, Pikfyve, Kansl1l, Gm29114, Ikzf2, Bard1, ENSMUSG00000094050, Igfbp2, Arpc2, Aamp, Gm29358,
Cnot9, Usp37, Rnf25, Stk36, Wnt10a, Cdk5r2, Cnppd1, Retreg2, Abcb6, Ankzf1, Atg9a, Gm28294, Asic4, Wdfy1, ENSMUSG00000104497, Serpine2, Dock10, Mir8096, ENSMUSG00000094834, Cab39, Nucleolin, ENSMUSG00000073627, Efhd1os, Inpp5d, Arl4c,
Ackr3, Cops8, Erfe, Ilkap, Hes6, Ift54, Ndufa10, Otos, Mir149, Dusp28, Rnpepl1, 5033417F24Rik, Pask, Ppp1r7, Farp2, Stk25, Gm28536, Thap4, Atg4b, Dtymk, Ing5, Macir, Gm53038, Bcl2, Dsel,
Rnu4atac, ENSMUSG00000107722, Epb41l5, Ptpn4, ENSMUSG00000101224, Tmem37, Steap3, Insig2, Gm37174, Map3k19, Mcm6, Pfkfb2, Gm29427, Eif2d, Srgap2, Fam72a, Slc45a3, Gm29103, Cdk18, Gm29629, Tmcc2, Dstyk, Mdm4, Gm29257, Ppp1r15b,
Gm26616, Zbed6, Zc3h11a, Gm37368, Atp2b4, Optc, Tmem183a, Cyb5r1, Platr1, Rabif, Syt2, Elf3, Tmem9, Gm37759, Mroh3, Nr5a2, ENSMUSG00000102277, Crb1, Cdc73, Tpr, Odr4, Ivns1abp, ENSMUSG00000100954, Swt1, Trmt1l,
Edem3, 2810414N06Rik, Smg7, Shcbp1l, Rnasel, C230024C17Rik, Glul, Teddm2, Mir8114, Gm29282, Xpr1, Acbd6, Qsox1, Tdrd5, ENSMUSG00000103705, Cryzl2, Cop1, 4930523C07Rik, ENSMUSG00000104111, Gm37634, Suco, Mettl13, Gm26685, Gm16565, Gm37982,
ENSMUSG00000088246, Mgst3, Gm15852, Uap1, Gm37748, Uhmk1, 4930500M09Rik, Nos1ap, ENSMUSG00000089838, Ndufs2, B4galt3, Usp21, Cd48, ENSMUSG00000103083, Pea15a, Igsf8, Aim2, Fmn2, Akt3, Adss2, Psen2, Gm31728, Gm37033, Mir6904, Gm38293,
H3f3a, H3f3aos, Tmem63a, Enah, Srp9, Dusp10, 1700056E22Rik, Mtarc2, Rab3gap2, Slc30a10, Gm2061, Cenpf, Prox1, Prox1os, Gm28172, Batf3, D730003I15Rik, Ints7, Dtl, ENSMUSG00000097416, Gm10516, Gm37055, Syt14, Irf6, Cr1l,
Akap12, Rmnd1, Dcph1, Esr1, Fbxo5, Mtrf1l, Ulbp1, Lrp11, Katna1, Stxbp5, ENSMUSG00000112146, Shprh, Fbxo30, ENSMUSG00000097007, Epm2a, Utrn, Adat2, Pex3, Aig1, Cited2, Heca, Pex7, Ahi1, Myb, Gm33728,
E030030I06Rik, Tbpl1, LOC139637970, Stx7, Enpp1, Med23, L3mbtl3, Trmt11, Hddc2, Rwdd1, Fyn, Traf3ip2, Gm16364, Slc16a10, Wasf1, Cdc40, Zbtb24, Mical1, Foxo3, Ostm1, Sec63, Bend3, Prep, Nus1, Gja1,
Ccdc138, Septin10, Sowahc, Micu1, Cdh23, Pcbd1, Pald1, Eif4ebp2, Ppa1, Sar1a, ENSMUSG00000112581, Fam241b, Neurog3, Srgn, Ddx50, Reep3, Gm49454, Egr2, Rhobtb1, A930033H14Rik, Cdk1, Ccdc6, Gnaz, Bcr, Adora2a,
Ggt1, Susd2, Mmp11, Chchd10, Gm867, Zfp280b, Dip2a, Pcnt, Slc19a1, Lrrc3, Pfkl, Icosl, Gatd3a, Mier2, Madcam1, Tpgs1, Hcn2, Fstl3, Palm, Ptbp1, E130317F20Rik, Kiss1r, ENSMUSG00000095615, Abca7, Gpx4,
Sbno2, Atp5f1d, Midn, Fam174c, Gm15122, Gm15124, Gm15123, Uqcr11, Tcf3, Atp8b3, Mknk2, Mob3a, Izumo4, Dot1l, Pias4, ENSMUSG00000085779, Zfr2, Pip5k1c, Cactin, Gipc3, Hmg20b, Mfsd12, Smim24, Gna15, Gm47697,
Gna11, Tle2, Gm15917, Sirt6, Ankrd24, Tdg, 1700028I16Rik, Txnrd1, Washc4, 1500009L16Rik, Cry1, Abtb3, Rtcb, Syn3, Gm19989, Hsp90b1, Ttc41, ENSMUSG00000092686, Gnptab, Gm47591, Ikbip, Apaf1, Nedd1, Tmcc3, Gm48657,
Gm29684, Cradd, Eea1, Gm48427, Gm33782, Ccdc59, Mettl25, Ppp1r12a, Pawr, Zdhhc17, Bbs10, Nap1l1, Krr1, Glipr1, Atxn7l3b, ENSMUSG00000097185, Tmem19, Lgr5, Yeats4, Gm48772, Slc35e3, Gm4065, Grip1, Helb, Gm47009,
Sros1, Mon2, Atp23, B4galnt1, Dtx3, F420014N23Rik, Pip4k2c, Gli1, Lrp1, Stat6, Ptges3, Atp5f1b, ENSMUSG00000111947, Stat2, Pan2, Cs, Ankrd52, ENSMUSG00000088393, Rnf41, Zc3h10, Rps26, Ikzf4, Pym1, Bloc1s1, Eif4enif1,
Drg1, Pik3ip1, Gm12592, Limk2, 4921536K21Rik, Dusp18, Slc35e4, Tcn2, Tbc1d10a, Lif, Ascc2, Znrf3, Xbp1, Ube2d-ps, Ogdh, Zmiz2, H2az2, Tbrg4, Ramp3, Upp1, Spred2, Cep68, Vps54, Gm12053, B3gnt2,
Cct4, Pus10, Pex13, Papolg, ENSMUSG00000084769, Bcl11a, ENSMUSG00000085167, Vrk2, ENSMUSG00000068314, Eml6, Stc2, Bod1, Cpeb4, Rhbdf1, Mpg, Stk10, Pank3, Rars1, Ccng1, Pttg1, Ublcp1, Ebf1, Gm37695, Adam19, Cyfip2,
Irgm1, Mgat1, Gfpt2, Rnf130, Maml1, Sec24a, Sar1b, Tcf7, Gm11188, Uqcrq, Kif3a, A430108G06Rik, Il4, Rad50, Slc22a21, P4ha2, Atox1, G3bp1, Faxdc2, Gm12247, Cnot8, Sh3bp5l, Btnl10, Gjc2, Guk1,
Mrpl55, 2610507I01Rik, 2310033P09Rik, ENSMUSG00000072898, Arf1, Mprip, Srebf1, Tom1l2, Drc3, Gid4, Atpaf2, Top3a, Smcr8, Shmt1, Tmem11, Natd1, Map2k3, Map2k3os, Usp22, Specc1, Adora2b, Ncor1, Cenpv, Ubb, ENSMUSG00000087120,
Cox10, ENSMUSG00000087497, Map2k4, Gas7, Ntn1, Ndel1, Per1, 9130213A22Rik, Kcnab3, Chd3, Atp1b2, Gm12309, Pimreg, Txndc17, 4933427D14Rik, Gm57849, Spns2, Mir132, Mir212, 1700016P03Rik, Rpa1, Smyd4, Wdr81, Pitpna, ENSMUSG00000085088,
Inpp5k, Dbil5, Gemin4, Glod4, Mrm3, Coro6, Traf4, Rab34, Proca1, Supt6, Sdf2, Spag5, Aldoc, Slc46a1, Sarm1, Poldip2, Vma12, Ift20, Tnfaip1, ENSMUSG00000084969, Utp6, Suz12, Crlf3, Rnf135, Rhot1,
Rhbdl3, Psmd11, Cdk5r1, Myo1d, Tmem98, Rad51d, Slfn10, Pex12, Mmp28, ENSMUSG00000085235, Aatf, Brip1, Brip1os, Med13, Cltc, Mir142b, Mir142, Dynll2, Msi2, C030037D09Rik, Coil, Trim25, Dgke, Hlf, Tom1l1,
B230206L02Rik, Luc7l3, Mycbpap, Rsad1, Col1a1, Pdk2, Itga3, Dlx4os, Nxph3, B4galnt2, Snf8, Atp5mc1, Hoxb13, Hoxb4, Snx11, Cbx1, Pnpo, Sp6, Mllt6, Pcgf2, Cwc25, Snora21, Rpl23, Fbxo47, Gm11630,
ENSMUSG00000093013, Zpbp2, Ormdl3, Rara, Ccr7, Gm12348, Odad4, Stat5b, Atp6v0a1, Coasy, Cntnap1, Ccr10, Wnk4, Mir6929, Rpl27, Ifi35, Vat1, Rnd2, Tmem106a, LOC666331, Arl4d, Nags, ENSMUSG00000087339, Lsm12, Tmub2,
Rundc3a, Grn, Fam171a2, Gpatch8, Gm11627, Fzd2, Hexim1, Spata32, Map3k14, ENSMUSG00000078635, Arhgap27, Plekhm1, Cdc27, Myl4, Mettl2, LOC115487808, Tanc2, Cyb561, Gm9910, Kcnh6, Prr29, Smurf2, ENSMUSG00000099125, Pitpnc1, Prkca,
Axin2, Rgs9, Abca5, Slc39a11, Cdc42ep4, Ttyh2, Btbd17, Hid1, Mrpl58, Kctd2, Atp5pd, Armc7, Jpt1, Tmem94, Unc13d, Evpl, Exoc7, Ubald2, Sphk1, Sphkos, Rhbdf2, Gm11731, Septin9, Gm11729, Gm34418,
Tmc8, 6030468B19Rik, Syngr2, Gm20708, Birc5, Cyth1, Gaa, Mir1932, Rnf213, Slc38a10, ENSMUSG00000085636, 0610009L18Rik, Actg1, Faap100, P4hb, Alyref, Anapc11, Pcyt2, Mafg, Pycr1, Myadml2, Myadml2os, Tex19.2, Wdr45b, Rab40b,
Fn3k, Metrnl, Dtnb, Efr3b, Fkbp1b, Smc6, Gen1, Nbas, Trib2, ENSMUSG00000097580, Lpin1, Rock2, Odc1, Iah1, Adam17, Gm49586, Adi1, Bcap29, Dus4l, Cog5, Sypl1, 4933406C10Rik, Snx13, Ahr, Gm48236,
Bzw2, Etv1, Arl4a, Arl4aos, Immp2l, Nova1, Hectd1, ENSMUSG00000064489, Npas3, Sptssa, Cfl2, ENSMUSG00000113209, Mettl28, Srp54a, Brms1l, Mia2, Gm527, Klhl28, Togaram1, Prpf39, Fkbp3, 9330151L19Rik, Gm49383, Klhdc1, Klhdc2,
Sos2, Pygl, F730035M05Rik, Trmt5, Slc38a6, Prkch, Syne2, ENSMUSG00000112096, Zbtb25, ENSMUSG00000073000, Sptb, Fntb, Atp6v1d, Eif2s1, Gm47752, ENSMUSG00000097729, Dcaf4, Papln, Entpd5, Bbof1, Aldh6a1, Lin52, Abcd4, Isca2, Npc2,
Fcf1, Arel1, Dlst, Rps6kl1, Nek9, Tgfb3, Gm48008, Ahsa1, Vipas39, ENSMUSG00000106561, Dio2, Gm26512, Galc, Gm47439, Kcnk10, Spata7, Zc3h14, Gm47196, Nrde2, Gm10433, Gm48296, Rps6ka5, Rin3, Lyset, Moap1,
ENSMUSG00000090185, Asb2, Otub2, Ddx24, Ppp4r4, Dicer1, Dync1h1, Gm35558, Hsp90aa1, Mok, 4921507G05Rik, Zfp839, Tecpr2, Cinp, Traf3, Cdc42bpb, Eif5, Coa8, Bag5, Ppp1r13b, 5033406O09Rik, Siva1, Cdca4, Jag2, Btbd6,
Pacs2, Crip1, Tedc1, Esyt2, Gm48079, Gm20613, Cdca7l, ENSMUSG00000053499, Zmynd11, Tbce, Inhba, Yae1d1, Gm48778, Elmo1, Gm48356, Btn1a1, H1f4, H4c3, H1f2, H4c1, H3c1, Gmnn, Mboat1, Agtr1a, Uqcrfs1,
4930519D14Rik, Irf4, Hus1b, Serpinb9, 1110046J04Rik, Tubb2a, Slc22a23, Ly86, Txndc5, Gcnt2, ENSMUSG00000114662, Tmem14c, Gm26877, ENSMUSG00000114585, Tbc1d7, Ranbp9, Mcur1, Cd83, Gm33195, Mylip, Cap2, ENSMUSG00000114752, Gm47523, Nup153, Dek,
ENSMUSG00000114681, Ninj1, Bicd2, Cks2, Gadd45g, Syk, Auh, Sptlc1, Sfxn1, Simc1, Uimc1, Zfp346, Rab24, Grk6, Pdlim7, Dok3, Fam193b, Tmed9, Txndc15, Neurog1, Smad5, ENSMUSG00000098614, ENSMUSG00000098732, Idnk, Gm48295,
Gkap1, Kif27, Golm1, Isca1, ENSMUSG00000089875, Ctsl, Zfp369, Ptdss1, Mterf3, Zfp708, Zfp729b, Srd5a1, Nsun2, Med10, Lpcat1, Slc6a3, Sdha, Ccdc127, Gm46430, Rfesd, Nr2f1os, Arrdc3, ENSMUSG00000089827, Adgrv1, Cetn3,
ENSMUSG00000097793, ENSMUSG00000114372, Tmem161b, A230107N01Rik, Tmem167, Xrcc4, Atg10, Msh3, Dhfr, Jmy, Wdr41, Zbed3, F2r, Iqgap2, Enc1, Arhgef28, Ankra2, Utp15, Ocln, Cdk7, Kdg4, Cenph, Slc30a5, Gm17160, Srek1,
Trappc13, Trim23, Shld3, Adamts6, Rnf180, Dimt1, Elovl7, Gm15290, Gm49496, Mier3, Arl15, Ndufs4, Mocs2, Pelo, Gm10734, Tmem267, 3110070M22Rik, Hmgcs1, Flnb, Dnase1l3, Abhd6, Kctd6, Psmd6, Gm48163, Rpl15,
Nkiras1, Kcnk5, Dnajc9, Mrps16, Sec24c, Ndst2, Camk2g, Gm30108, Adk, A430057M04Rik, Lrmda, Gm26660, Zmiz1, Gm47920, Dennd6a, Appl1, Ccdc66, Dcp1a, Tkt, Rft1, Glt8d1, Spcs1, Uqcc5, Gm49791, Ncoa4,
Gm25498, Anxa8, Gm24998, Gm49032, Txndc16, Gpr137c, Ero1a, Cnih1, Gm48933, Gmfb, Wdhd1, Socs4, Gm49150, Lgals3, Dlgap5, Atg14, Ap5m1, Exoc5, Parp2, Rpph1, Rnase6, Mettl17, Arhgef40, Hnrnpc, Supt16,
ENSMUSG00000097533, Chd8, Gm43766, Sall2, Gm3945, Mmp14, ENSMUSG00000115270, 4931414P19Rik, Cdh24, Gm17606, Acin1, 1700123O20Rik, Homez, Rnf31, Psme2, Irf9, Rec8, Ipo4, Mdp1, Tgm1, Dhrs1, Nop9, Ripk3, Cbln3, Khnyn,
Sdr39u1, Cpap, Mphosph8, Btf3-ps18, Eef1akmt1, 1700039M10Rik, Fgf9, Mtmr6, Spata13, Mipep, Mipepos, Tnfrsf19, ENSMUSG00000115627, Kpna3, Spryd7, Ints6, Wdfy2, Mir8098, Fdft1, Fam167a, Pinx1, 9630015K15Rik, Hmbox1, Ints9, Extl3,
Clu, Dpysl2, Gm5464, Bin3, Pdlim2, Polr3d, Mir320, Bmp1, Fhip2b, Fndc3a, Rcbtb2, Med4, Sucla2, Zc3h13, Cog3, Ccdc122, Lacc1, Dgkh, Vwa8, Naa16, Sugt1, Klf5, ENSMUSG00000088971, Mir5130, Kctd12,
ENSMUSG00000114980, Slain1, ENSMUSG00000093192, Mir17hg, Dnajc3, Mbnl2, Farp1, Stk24, Ubac2, ENSMUSG00000102112, Tm9sf2, ENSMUSG00000085615, Pcca, Ggact, 4930594M22Rik, Fbxo4, Oxct1, ENSMUSG00000087221, Rpl37, Ptger4, Nup155, Cplane1, Amacr, ENSMUSG00000115017, Golph3,
1810049J17Rik, Cdh12, Dap, Marchf6, Sema5a, Snhg18, Cpq, Fbxo43, Ankrd46, Zfp706, Gm26766, Gm41307, Azin1, Gm49077, Atp6v1c1, Lrp12, Oxr1, ENSMUSG00000097232, Pkhd1l1, Ext1, Mtbp, Mrpl13, Zhx2, Tbc1d31, Zhx1,
Gm29394, Gm22488, Fbxo32, Gm15943, Fam91a1, Washc5, Nsmce2, Trib1, Lratd2, ENSMUSG00000097493, Gm37947, Pvt1, ENSMUSG00000098998, ENSMUSG00000098308, Efr3a, Zfat, ENSMUSG00000093387, Trappc9, Chrac1, Dennd3, ENSMUSG00000099958, Ptp4a3, Lynx1, ENSMUSG00000100880, ENSMUSG00000099034,
Eef1d, Tigd5, Zfp707, ENSMUSG00000116120, Puf60, Nrbp2, Cyc1, Hgh1, Hsf1, Bop1, Scrt1, Fbxl6, Slc52a2, Slc39a4, Vps28, Tonsl, Zfp251, Rpl8, Rbfox2, Foxred2, Eif3d, Csf2rb, Sstr3, Pla2g6, Maff,
Csnk1e, Kdelr3, Tomm22, Sun2, Gm16576, Dnal4, Grap2, Xpnpep3, St13, L3mbtl2, Aco2, Phf5a, Polr3h, ENSMUSG00000116157, Xrcc6, Desi1, Srebf2, Shisa8, Tnfrsf13c, Cenpm, Smdt1, Naga, Pheta2, n-R5s41, Cyp2d22,
Arfgap3, Pacsin2, Bik, Tspo, Pnpla3, Mir6392, Parvb, Prr5, Nup50, Lncppara, Ppara, Ttc38, Creld2, Alg12, Pim3, Plxnb2, Dennd6b, Sco2, Cimap1b, Chkb, ENSMUSG00000079242, Gm44502, C230037L18Rik, Shank3, ENSMUSG00000118456,
Prickle1, Ano6, ENSMUSG00000097643, 4833422M21Rik, Slc38a1, Senp1, ENSMUSG00000097150, Ccnt1, ENSMUSG00000091050, Wnt10b, Ddn, ENSMUSG00000097414, Kmt2d, Tuba1b, ENSMUSG00000116223, C1ql4, Dnajc22, Kcnh3, Fmnl3, Tmbim6, Dip2b, Tmt1a, Slc11a2, Gm5475, Csrnp2,
Tfcp2, Cela1, Galnt6, Eif4b, Aaas, Gm36246, Sp1, Pcbp2, Map3k12, Tarbp2, ENSMUSG00000052414, Atf7, Atp5mc2, Mir688, Calcoco1, Hoxc9, Hoxc5, Hoxc4, Gm10830, ENSMUSG00000101356, Cbx5, Hnrnpa1, Nfe2, Itga5, Zfp597,
Tfap4, Vasn, Hmox2, Ubald1, Nudt16l1, Gm16861, Sec14l5, Eef2kmt, Carhsp1, Socs1, Rmi2, ENSMUSG00000093897, Rsl1d1, 2610020C07Rik, A930007A09Rik, Abcc1, Prkdc, Mcm4, Pkp2, Ppm1f, Mapk1, Ccdc116, Ydjc, ENSMUSG00000096434, Med15,
Septin5, B3gnt5, Parl, Eif4g1, Clcn2, Magef1, Ehhadh, Gm49607, Etv5, Gm15651, Dnajb11, Tbccd1, Fetub, Lpp, A230028O05Rik, Gm26569, 9030404E10Rik, Acap2, Bdh1, Gm15743, Pigz, Gm49731, Ncbp2, Ncbp2as2, Pigx,
Cep19, Wdr53, Fbxo45, Tfrc, Tnk2, Tnk2os, Lrch3, Snx4, Itgb5, Kpna1, ENSMUSG00000086324, Fam162a, Mix23, Hcls1, Fbxo40, Stxbp5l, Lrrc58, Gsk3b, Adprh, ENSMUSG00000097576, Gm9968, Tigit, Zdhhc23, Cfap44, Ccdc80

Transcription factor: Maz (MYC-associated zinc finger protein (purine-binding transcription factor))
